# 3-Methyl Pyruvic Acid

Organism: Homo sapiens
Source: Enrichr library Metabolomics Workbench Metabolites 2022
Set type: enzymes and proteins linked to a metabolite
Resource: https://www.metabolomicsworkbench.org/

Genes (9):
BCAT1, BCAT2, BCKDHA, BCKDHB, CTH, LDHA, LDHAL6A, LDHB, SDS
